Organism: Rattus norvegicus
Source: Gene Ontology annotations
Aspect: molecular function
Evidence codes: ISO sequence orthology

Genes annotated directly (3):
- LOC134485234 (cytochrome P450 2C6-like): enables, ISO
- Cyp2c6v1l1 (cytochrome P450, family 2, subfamily C, polypeptide 6, variant 1 like 1): enables, ISO
- Cyp2c6 (cytochrome P450, family 2, subfamily C, polypeptide 6): enables, ISO

GO term: (S)-limonene 7-monooxygenase activity
Catalysis of the reaction: (4S)-limonene + O2 + reduced [NADPH--hemoprotein reductase] = (4S)-perillyl alcohol + H+ + H2O + oxidized [NADPH--hemoprotein reductase].
Identifier: GO:0018676
Synonyms: (-)-limonene 7-monooxygenase activity
Parent terms: is a oxidoreductase activity, acting on paired donors, with incorporation or reduction of molecular oxygen, reduced flavin or flavoprotein as one donor, and incorporation of one atom of oxygen; is a limonene monooxygenase activity
